COLCHICEINE
Homo sapiens, Probes & Drugs

Targets (5):
- BRD4 (bromodomain containing 4): inhibitor
- KDM4E (lysine demethylase 4E): biochemical pActivity 4.5
- LMNA (lamin A/C): biochemical pActivity 6.05
- TUBA1A (tubulin alpha 1a): binding agent
- TUBB (tubulin beta class I): binding agent
